# mitotic G1 DNA damage checkpoint signaling

Organism: Canis lupus familiaris
Source: Gene Ontology annotations
Aspect: biological process
Evidence codes: IEA electronic annotation; ISS sequence or structural similarity

A signal transduction process that contributes to a mitotic cell cycle G1/S transition DNA damage checkpoint.

Genes annotated directly (4):
- PRKDC (protein kinase, DNA-activated, catalytic subunit): involved in, ISS
- CCND1 (cyclin D1): involved in, ISS
- SDE2 (SDE2 telomere maintenance homolog): involved in, IEA
- RFWD3 (ring finger and WD repeat domain 3): involved in, IEA

Identifier: GO:0031571
Synonyms: intracellular signal transduction involved in G1 DNA damage checkpoint; intracellular signal transduction involved in G1/S DNA damage checkpoint; intracellular signal transduction pathway involved in G1 DNA damage checkpoint; intracellular signal transduction pathway involved in G1/S DNA damage checkpoint; intracellular signaling cascade involved in G1 DNA damage checkpoint; intracellular signaling cascade involved in G1/S DNA damage checkpoint
Parent terms: is a mitotic DNA damage checkpoint signaling; is a mitotic G1/S transition checkpoint signaling
